GO term: negative regulation of centrosome duplication
Species: Danio rerio
Database: Gene Ontology annotations
Description: Any process that decreases the frequency, rate or extent of centrosome duplication. Centrosome duplication is the replication of a centrosome, a structure comprised of a pair of centrioles and peri-centriolar material from which a microtubule spindle apparatus is organized.
Identifier: GO:0010826
Parent terms: is a regulation of centrosome duplication; is a negative regulation of centrosome cycle
Regulates: negatively regulates centrosome duplication
Child terms with annotated genes: negative regulation of centriole replication (2)
Aspect: biological process
Evidence codes: IEA electronic annotation; ISS sequence or structural similarity

Genes annotated directly (1):
- ccnf (cyclin F): involved in, ISS; IEA

Further genes annotated to more specific terms (2):
- kat2b (lysine acetyltransferase 2B)
- saxo6 (stabilizer of axonemal microtubules 6)
